GO term: mitochondrion to lysosome vesicle-mediated transport
Species: Macaca mulatta
Database: Gene Ontology annotations
Description: Vesicle-mediated transport of cargo from the mitochondrion to the lysosome, mediated by a mitochondrion-derived vesicle.
Identifier: GO:0099074
Synonyms: mitochondrion to lysosome transport
Parent terms: is a mitochondrial transport; is a lysosomal transport; is a mitochondrion-derived vesicle mediated transport
Aspect: biological process
Evidence codes: IEA electronic annotation

Genes annotated directly (2):
- PINK1 (PTEN induced kinase 1): involved in, IEA
- PRKN (parkin RBR E3 ubiquitin protein ligase): involved in, IEA
